# GBX1 (gastrulation brain homeobox 1)

Organism: Homo sapiens
Source: ChEA3, GTEx co-expression library
Content: the 300 genes whose expression follows the factor's most closely across GTEx samples

Co-expressed genes (300):
CEP85, FXR1, PLAAT1, CDNF, DYRK1B, DUSP13B, COA8, SEMA6C, USP2, POPDC1-AS1, NPHP1, FAM220A, CUTC, ASB10, LRRC20, RPL3L, ALKBH5, MYOZ3, CLCN1, C10orf71, TMEM38A, CCDC28B, DCAF6, MYADML2, MYOT,
MRPS15, ART3, THAP9, DUSP29, APOBEC2, YIPF7, CAV3, LRRC39, USP6, KCNA7, CACNA1S, ART5, PPM1J, CRAT, TRMT1L, ST3GAL3, TMOD4, FAF1, PRSS56, LMOD3, TNNI1, AMPD1, MYOZ1, CACNG6, CFAP61,
LBX1, CAVIN4, ADSS1, PPP1R3A, DUSP28, CASQ1, ATP1B4, AARSD1, SYPL2, CIROZ, C15orf61, RPUSD3, KLHL33, PYGM, RAPSN, ZCWPW2, CAPN3, JSRP1, ENO3, RNF123, NEK10, ATG9A, KBTBD12, FAM181A-AS1, IDI2,
CAND2, POPDC3, TXLNB, LINP1, RGS9BP, SOX9-AS1, SLC35E4, NRDC, KBTBD13, ASB14, LIAS, PROB1, MTNAP1, TRPT1, HIF1AN, IPO13, TNNT1, ANKRD23, KLHL34, LRRC14B, CKM, MYL1, VGLL2, ZC3HC1, TRIM72,
VDAC3, MAFA, TRIM54, SIRT4, MAMSTR, METTL22, MYPN, SMTNL1, FMC1, CUL2, MIR1-1HG, USP25, FSD2, KLHL11, CIMAP1D, PTGES3L, ART1, ACTA1, STAC3, FKBP3, MROH8, TRDN, NT5C1A, FBP2, MYLK2,
COX10, PRKCQ, SENP8, PDCD2L, DRG1, FAM222A-AS1, SH3BGR, NTMT1, MYL6B, ADSL, LINC02308, LINC01634, SFMBT1, VHRT, ATP23, PHKG1, SIX1, SMIM2-IT1, COPS3, PLCD4, NDUFAF7, ANO5, MACROD1, C19orf47, FHL3,
PRKAR2A, DUSP26, MAST2, SLC36A2, TNNI2, LINC01372, SLN, DVL1, MAPK12, STK11, CHRNA10, LRRC2, EMC6, SRPK3, CLTCL1, ASB15, LIPT2, ANKRD39, HJV, ASB12, OPTN, CWC15, FEM1A, TBX1, SLC25A34,
PKIA, ASB11, BTBD1, MYL11, NEU3, USP13, P2RX6, FITM1, INCA1, UBAC1, TMEM143, CACNG1, AIMP2, RHOBTB1, MTLN, SLC35G3, CARM1, PERM1, CYB5R1, TNNT3, TIMM50, JPH1, PLPP7, HSF2, PGM1,
TMEM38B, PKD2L2, NDUFS7, SETD3, ASB2, LRRC30, PPP3CC, PFKM, MCMDC2, MYBPC1, NGLY1, KPNA3, XPO4, RAD23A, RPUSD4, DNAJC21, CCDC197, CFAP46, GID4, ATP8B5P, RTN2, HIRIP3, PPP2R3A, ZBTB44, TNNC2,
ASB16, MRPS9, CUL4A, COQ5, RNFT1-DT, MSS51, RYR1, CA3, PGPEP1L, AGL, ASB8, PGP, TAL2, RBM24, KLHL41, BUD23, SAMM50, TPM3, ENDOG, COPS5, MRPL36, ATP2A1, MRPL14, OBSCN, PCM1,
GYS1, WDR62, AURKAIP1, BOLL, LINC02541, NIPSNAP2, GTPBP8, POLRMT, HDIP1, POLR2D, GMPR, CUL1, SMYD1, NAA30, MRPL38, DGCR6, PRPH2, AGBL1-AS1, ATG4D, HYAL4, PPP2R3B, ZKSCAN2, GPS2, PACSIN3, NKAPL,
PHKB, PCBD2, PIAS2, NAMA, SAC3D1, KLHL40, LMO1, KTN1, SCN4A, EIF2B3, DPF3, ADAM21P1, MYBPC2, COQ7, GLRX2, LINC01854, MB, BLTP3A, SMCO1, PDHX, PRKAG3, KCNJ11, CDKL3, GAMT, ASB5
